Organism: Homo sapiens
Source: Gene Ontology annotations
Aspect: biological process
Evidence codes: IEA electronic annotation; IGI genetic interaction; ISS sequence or structural similarity

Genes annotated directly (3):
- CX3CL1 (C-X3-C motif chemokine ligand 1): involved in, IGI with UniProtKB:P35411 (part of negative regulation of apoptotic signaling pathway) PMID:10869418
- CX3CR1 (C-X3-C motif chemokine receptor 1): involved in, ISS (part of negative regulation of apoptotic signaling pathway)
- LCN2 (lipocalin 2): involved in, IEA

GO term: negative regulation of hippocampal neuron apoptotic process
Any process that stops, prevents, or reduces the frequency, rate or extent of cell death by apoptotic process in hippocampal neurons.
Identifier: GO:0110091
Parent terms: is a negative regulation of neuron apoptotic process; is a regulation of hippocampal neuron apoptotic process
Regulates: negatively regulates hippocampal neuron apoptotic process
